Organism: Homo sapiens
Source: miEAA, miRTarBase mature

microRNAs (25):
- hsa-miR-1185-5p
- hsa-miR-4797-5p
- hsa-miR-20a-5p
- hsa-miR-181d-5p
- hsa-miR-3679-5p
- hsa-miR-575
- hsa-miR-181c-5p
- hsa-miR-17-5p
- hsa-miR-106b-5p
- hsa-miR-519a-3p
- hsa-miR-519d-3p
- hsa-miR-526b-3p
- hsa-miR-519b-3p
- hsa-miR-4676-5p
- hsa-miR-6847-5p
- hsa-miR-106a-5p
- hsa-miR-181b-5p
- hsa-miR-181a-5p
- hsa-miR-93-5p
- hsa-miR-519c-3p
- hsa-miR-20b-5p
- hsa-miR-331-3p
- hsa-miR-130b-3p
- hsa-miR-33a-5p
- hsa-miR-548e-5p

microRNA set: TSG101
